microRNA set: GGCAUGG
Species: Arabidopsis thaliana
Database: miEAA, miRBase Seed family mature

microRNAs (1):
ath-miR5020c
